Regulator: Esrrb (estrogen related receptor, beta)
Species: Mus musculus
Database: RegNetwork

Targets (2004):
0610009L18Rik, 1110006O24Rik, 1110038B12Rik, 1600010M07Rik, 1600014C23Rik, 1700007L15Rik, 1700021N21Rik, 1700028D13Rik, 1700028I16Rik, 1700028J19Rik, 1700030C10Rik, 1700030J22Rik, 1700055C04Rik, 1700060C20Rik, 1700069L16Rik, 1700086O06Rik, 1810010H24Rik, 2210409E12Rik, 2210417A02Rik, 2210420H20Rik, 2300009A05Rik, 2310022A10Rik, 2310043O21Rik, 2310069B03Rik, 2310069G16Rik,
2700049A03Rik, 2810001G20Rik, 2900060B14Rik, 3110056K07Rik, 4921511C10Rik, 4930405J17Rik, 4930429B21Rik, 4930455B14Rik, 4930483O08Rik, 4930502A04Rik, 4930528A17Rik, 4930544D05Rik, 4930567H12Rik, 4930578M01Rik, 4931431C16Rik, 4933406J10Rik, 4933408N05Rik, 4933427E11Rik, 5430402O13Rik, 5430405H02Rik, 6030468B19Rik, 6430571L13Rik, 6430706D22Rik, 6530402F18Rik, 9130230L23Rik,
9330159M07Rik, 9430037G07Rik, 9430083A17Rik, 9530052E02Rik, A230028O05Rik, A630010A05Rik, A630095N17Rik, Aamp, Aard, Aars2, Abca1, Abcb8, Abcf2, Abhd11os, Abhd3, Acadm, Acot3, Acp5, Acsbg1, Acsbg2, Acsf2, Actc1, Actl6a, Actn3, Actr10,
Actr1a, Acvr1, Adamtsl5, Adcy1, Adgra2, Adgrb2, Afg3l2, Afmid, AI463170, AI464131, AI646023, AI847159, Aifm2, Ak1, Ak2, Akain1, Akap1, Akap8, Akirin2, Akr1a1, Akr1b7, Aktip, Aldh1l1, Alg11, Alkbh2,
Alpl, Alppl2, Alyref2, Amacr, Amdhd1, Amh, Angptl8, Ankrd16, Ankrd6, Ankrd9, Anln, Ano9, Ap1b1, Ap1m2, Ap3m1, Apba2, Apc2, Apobec1, Apobec2, Apoe, Apof, Apold1, Aqp11, Arc, Arfgef2,
Arhgap9, Arhgef10l, Arhgef12, Arhgef18, Arhgef4, Arhgef7, Arid1a, Ark2n, Arl5a, Arl5b, Armc7, Arrdc5, Arsa, Arsi, Art1, Asap1, Asap2, Asb16, Ash2l, Asns, Ass1, Aste1, Atad2b, Atad3a, Atcayos,
Atf1, Atf3, Atg4b, Atp13a3, Atp1a2, Atp1a3, Atp1a4, Atp1b1, Atp2c2, Atp5f1a, Atp5f1c, Atp5me, Atp5mf, Atp5mk, Atp5pd, Atp5pf, Atp8b3, Atpaf1, Atxn2, AU040320, Auh, AY512931, Azin2, B230217O12Rik, B330016D10Rik,
B3galt5, B3gnt9, B430010I23Rik, Bag5, Bard1, BC016579, BC017612, BC020535, BC026585, BC028528, BC031181, BC033916, BC037032, BC037034, BC037704, BC049715, BC051019, BC051537, BC066135, BC089491, Bcar1, Bcas1os2, Bcat1, Bcl11b, Bcl3,
Bclaf3, Bcr, Bdh1, Bdkrb1, Bhlhe40, Bhmt, Blcap, Blm, Bmerb1, Bmf, Bmi1, Bmper, Bola2, Brd8, Btbd16, Btg2, C030037D09Rik, C130026L21Rik, C1qa, C1qtnf9, Ca2, Ca8, Cabcoco1, Cacna1c, Cacng8,
Calu, Camk1, Camk2n2, Camkk1, Camkv, Canx, Capn3, Capzb, Casz1, Cavin1, Cavin3, Cbfa2t2, Cbr3, Cbx1, Cc2d1a, Cc2d1b, Ccdc102a, Ccdc13, Ccdc33, Ccdc68, Ccdc74a, Ccdc87, Cchcr1, Ccnc, Ccndbp1,
Ccne1, Ccnt2, Ccnyl1, Ccp110, Cd180, Cd99l2, Cdc34, Cdc42, Cdcp2, Cdh3, Cdh5, Cdh6, Cdk1, Cdk18, Cdk2ap2, Cdk5r2, Cdk8, Ceacam16, Cebpz, Cemip2, Cend1, Cenpn, Cenpt, Cep70, Cept1,
Cerk, Ces3a, Cfap221, Cfap263, Cfap97d1, Cfl2, Cfp, Chadl, Chchd2, Chchd2l2, Chchd4, Chd1l, Chd4, Chpt1, Ciao1, Ciao2a, Ciao2b, Cirbp, Ckb, Clcnkb, Cldn14, Cldn4, Clec11a, Clk1, Clmb,
Cln8, Clps, Clrn2, Cltc, Cluh, Cmc2, Cmpk1, Cnih3, Cnnm4, Cobll1, Coil, Col18a1, Col4a2, Col9a3, Commd3, Copz2, Coq10a, Coq9, Cox11, Cox20, Cox7a2l, Cox7b, Cox7c, Cox8a, Coxfa4l2,
Cpeb3, Cpne2, Cpsf4, Cpt1a, Cpxm1, Creld1, Crk, Crxos, Crybg2, Cryga, Cs, Cstb, Ctnnd2, Ctsf, Cuedc1, Cx3cl1, Cyb5b, Cyc1, Cygb, Cyp2f2, Cyp2s1, Cyp46a1, Cyp4f39, Cyrib, Cyth3,
D030056L22Rik, D130020L05Rik, D730050B12Rik, D7Ertd143e, D930020B18Rik, D930048N14Rik, Dand5, Dcbld1, Dclk2, Dcph1, Dctd, Ddah1, Ddc, Ddx54, Dedd, Def6, Defb46, Dennd10, Dexi, Dgat1, Dgkh, Dgkz, Dhcr7, Dhps, Dhx40,
Dhx9, Dmac2l, Dmap1, Dmbx1, Dmtn, Dnaaf9, Dnai4, Dnajb1, Dnajb5, Dnajc11, Dnajc9, Dner, Dnm1l, Dnmt1, Dnmt3a, Dnmt3aos, Dock7, Dock8, Dok4, Dpf2, Dpp6, Dppa2, Drap1, Drc10, Drd4,
Drg1, Dtd2, Dtx3, Dus3l, Dusp5, Dux, Duxf4, Dync1h1, Dyrk1a, Dyrk3, E130006D01Rik, E130215H24Rik, E230029C05Rik, E330017L17Rik, E530011L22Rik, Edn1, Edrf1, Efna2, Ehmt1, Eid2b, Eif3a, Eif3l, Eif4a2, Eif4ebp3, Eif4h,
Eif5a2, Elk4, Emc10, Emc4, Emc8, Enah, Eno1, Eno1b, Entrep3, Ep400, Epb41, Epha4, Ephb4, Ern2, Esam, Esf1, Esr2, Esrra, Esrrg, Etfa, Etfdh, Etfrf1, Etl4, Etv5, Evc2,
Evi5l, Exoc3l4, Exoc6, Exoc7, Exosc5, Extl1, F2, Fabp3, Fads1, Fahd1, Faiml, Fam120aos, Fam131c, Fam13c, Fam169a, Fam171a2, Fam193a, Fam234b, Fancd2, Fancm, Fastk, Fastkd1, Fastkd5, Fau, Fbh1,
Fblim1, Fbll1, Fbn2, Fbrsl1, Fbxl22, Fbxo15, Fbxo2, Fbxw7, Fdx1, Fem1b, Fer1l5, Fgf1, Fgf4, Fignl2, Fkbp15, Fkbp2, Fkbp6, Fkrp, Flrt3, Fn3k, Fos, Foxa1, Foxd3, Foxj1, Foxl3,
Foxp1, Foxred1, Frrs1, Fscn1, Fscn2, Fubp1, Fundc2, Fuom, Fxyd2, Fxyd6, Fzd4, G0s2, Gabarapl2, Gabpa, Galk1, Galnt2, Ganc, Gapdh, Garin5a, Gask1b, Gatad2a, Gatad2b, Gcn1, Gcnt2, Gdap1l1,
Gde1, Gdf15, Gdf5, Gfi1b, Gfm1, Ggnbp2, Gid8, Gimap9, Gipc1, Git1, Gk, Gk5, Gli2, Glrx, Gm10389, Gm10390, Gm10400, Gm10637, Gm10638, Gm10787, Gm10789, Gm10814, Gm11627, Gm11780, Gm13807,
Gm13889, Gm14204, Gm14308, Gm14322, Gm14391, Gm14430, Gm14432, Gm14434, Gm15217, Gm15612, Gm15850, Gm16907, Gm19276, Gm19557, Gm19583, Gm2026, Gm20556, Gm4349, Gm4724, Gm5424, Gm5512, Gm6710, Gm9776, Gmfg, Gmnn,
Gnb5, Gngt2, Gnl3l, Got1, Gpat4, Gpatch2, Gpr12, Gpr3, Gpr37, Gpr4, Gpr62, Gprasp3, Gpsm3, Gpx4, Gramd1a, Gramd4, Grap2, Grifin, Grn, Grpel1, Grsf1, Grtp1, Grwd1, Gsc, Gstp2,
Gstt2, Gtf2e1, Gtf2ird1, Gtpbp3, Gtpbp4, Gtsf1l, Guca2a, H1f2, H1f9, H2-DMa, H2-M5, H2-Q1, H2-T10, H2-T13, H2-T22, H2ac22, H3c3, H3f3a, Hacl2, Hand1, Hapstr1, Haus8, Hcfc1, Hck, Hdac1,
Hdac2, Hddc3, Heatr5a, Hectd2, Heg1, Hemk2, Herc1, Hes1, Hexa, Heyl, Higd1a, Hinfp, Hip1r, Hk1os, Hlf, Hmg20b, Hmga1, Hmga1b, Hmgcl, Hmgcr, Hmgn3, Hmgxb4, Hmmr, Hnf4a, Hnrnpdl,
Hnrnph3, Hook2, Hoxa10, Hoxa11os, Hoxa9, Hoxb1, Hoxb13, Hoxd8, Hpdl, Hpx, Hrc, Hrh1, Hs6st1, Hsd17b14, Hsp90ab1, Hspa1a, Hspa1l, Hspa4, Hspb7, Hspb8, Hspd1, Hspe1, Htr1f, Htr4, Iars1,
Icam1, Idh3a, Idh3b, Ifi35, Ifitm2, Igfbp2, Igsf9b, Ik, Il15ra, Il17rb, Il1r1, Il6st, Ing3, Inip, Insyn1, Ints2, Ints3, Ipmk, Iqcg, Iqgap3, Irag2, Irf2bpl, Irf5, Irs2, Isca1,
Islr2, Ism1, Itpk1, Jade2, Jam2, Jdp2, Jmjd1c, Jph3, Jun, Jund, Kank3, Kansl3, Kat8, Katnal2, Kbtbd4, Kcmf1, Kcnc1, Kcne1, Kcnf1, Kcng4, Kcnj4, Kcnq1ot1, Kcns2, Kctd1, Kctd8,
Kdf1, Kdm5b, Kif18a, Kifc2, Kifc3, Kirrel2, Kis2, Klf13, Klf4, Kmt2c, Krt83, Kyat3, L3mbtl2, Lama1, Larp1, Lax1, Lce1f, Lcmt1, Ldlrad2, Letmd1, Lgr6, Lhx1os, Lhx6, Lif, Lin7b,
Lix1l, Lmbrd1, Lmna, Lnpep, LOC100861668, LOC545261, Loxl1, Lpar5, Lpin1, Lpin3, Lrrc2, Lrrc24, Lrrc26, Lrrc41, Lrrc47, Lrrc8d, Lrrfip1, Lsm7, Lsp1, Ly6c2, Ly6g6d, Ly6g6e, Ly6i, Ly75, Lypd11,
Lypla1, Lyst, Lyve1, Lzic, Maco1, Macrod1, Mag, Magi3, Magt1, Malat1, Map1a, Map2k3os, Map3k15, Map3k2, Mapk1, Mapk6, Marchf11, Masp2, Matk, Matn1, Mb, Mbd3, Mcemp1, Mcl1, Mcoln3,
Mcrip2, Mcrs1, Mcu, Mcur1, Mdc1, Mdfic, Med1, Med12, Med13, Med13l, Med14, Med15, Med16, Med17, Med18, Med19, Med23, Med24, Med25, Med26, Med27, Med29, Med30, Med4, Med6,
Med7, Med8, Megf11, Megf8, Meiob, Men1, Mesd, Metrnl, Mettl16, Mettl26, Mgat4f, Mgst3, Mib2, Micos10, Mief2, Mims2, Mir106a, Mir1192, Mir1195, Mir129-1, Mir133c, Mir135b, Mir142, Mir150, Mir152,
Mir183, Mir187, Mir1892, Mir1894, Mir1896, Mir18b, Mir1903, Mir1904, Mir1905, Mir1906-1, Mir1932, Mir1946a, Mir1949, Mir1950, Mir1952, Mir195b, Mir1960, Mir1961, Mir1962, Mir1967, Mir196b, Mir1971, Mir1982, Mir1983, Mir19b-2,
Mir20b, Mir21b, Mir26a-1, Mir28b, Mir290a, Mir291a, Mir291b, Mir292, Mir293, Mir294, Mir295, Mir3074-1, Mir3085, Mir3089, Mir3100, Mir3472, Mir3965, Mir421, Mir432, Mir451b, Mir466n, Mir5098, Mir5100, Mir5106, Mir5113,
Mir5116, Mir5120, Mir5124a, Mir5125, Mir5128, Mir5135, Mir6237, Mir6239, Mir6241, Mir6244, Mir6337, Mir6338, Mir6339, Mir6340, Mir6342, Mir6351, Mir6352, Mir6353, Mir6359, Mir6362, Mir6365, Mir6377, Mir6378, Mir6395, Mir6397,
Mir6401, Mir6403, Mir6406, Mir6408, Mir6413, Mir6414, Mir6420, Mir6541, Mir669g, Mir669j, Mir669n, Mir682, Mir687, Mir690, Mir711, Mir717, Mir719, Mir760, Mir762, Mir873b, Mir96, Mkks, Mlec, Mll2, Mllt6,
Mlycd, Mmgt2, Mmp11, mmu-let-7a-1-3p, mmu-let-7a-5p, mmu-let-7b-3p, mmu-let-7b-5p, mmu-let-7c-2-3p, mmu-let-7c-5p, mmu-let-7d-3p, mmu-let-7d-5p, mmu-let-7f-1-3p, mmu-let-7f-5p, mmu-let-7g-3p, mmu-let-7g-5p, mmu-miR-101b-3p, mmu-miR-101b-5p, mmu-miR-103-1-5p, mmu-miR-103-3p, mmu-miR-106a-3p, mmu-miR-106a-5p, mmu-miR-1186b, mmu-miR-1188-3p, mmu-miR-1188-5p, mmu-miR-1199-3p,
mmu-miR-1199-5p, mmu-miR-127-3p, mmu-miR-127-5p, mmu-miR-128-1-5p, mmu-miR-128-3p, mmu-miR-129-1-3p, mmu-miR-129-5p, mmu-miR-130a-3p, mmu-miR-130a-5p, mmu-miR-133b-3p, mmu-miR-133b-5p, mmu-miR-135b-3p, mmu-miR-135b-5p, mmu-miR-136-3p, mmu-miR-136-5p, mmu-miR-138-2-3p, mmu-miR-138-5p, mmu-miR-140-3p, mmu-miR-140-5p, mmu-miR-142-3p, mmu-miR-142-5p, mmu-miR-143-3p, mmu-miR-143-5p, mmu-miR-145a-3p, mmu-miR-145a-5p,
mmu-miR-146b-3p, mmu-miR-146b-5p, mmu-miR-150-3p, mmu-miR-150-5p, mmu-miR-152-3p, mmu-miR-152-5p, mmu-miR-15a-3p, mmu-miR-15a-5p, mmu-miR-16-1-3p, mmu-miR-16-5p, mmu-miR-181a-2-3p, mmu-miR-181a-5p, mmu-miR-181b-2-3p, mmu-miR-181b-5p, mmu-miR-181c-3p, mmu-miR-181c-5p, mmu-miR-181d-5p, mmu-miR-183-3p, mmu-miR-183-5p, mmu-miR-1843a-3p, mmu-miR-1843a-5p, mmu-miR-187-3p, mmu-miR-187-5p, mmu-miR-188-3p, mmu-miR-188-5p,
mmu-miR-1894-3p, mmu-miR-1894-5p, mmu-miR-18b-3p, mmu-miR-18b-5p, mmu-miR-190a-3p, mmu-miR-190a-5p, mmu-miR-1933-3p, mmu-miR-1933-5p, mmu-miR-193b-3p, mmu-miR-193b-5p, mmu-miR-1948-3p, mmu-miR-1948-5p, mmu-miR-1957b, mmu-miR-1964-3p, mmu-miR-1964-5p, mmu-miR-1965, mmu-miR-196b-3p, mmu-miR-196b-5p, mmu-miR-1982-5p, mmu-miR-1982.1-3p, mmu-miR-1982.2-3p, mmu-miR-199b-3p, mmu-miR-199b-5p, mmu-miR-19b-2-5p, mmu-miR-201-3p,
mmu-miR-201-5p, mmu-miR-206-3p, mmu-miR-206-5p, mmu-miR-208b-3p, mmu-miR-208b-5p, mmu-miR-20b-3p, mmu-miR-20b-5p, mmu-miR-211-3p, mmu-miR-211-5p, mmu-miR-216b-3p, mmu-miR-216b-5p, mmu-miR-219-1-3p, mmu-miR-219-5p, mmu-miR-224-3p, mmu-miR-224-5p, mmu-miR-23a-3p, mmu-miR-23a-5p, mmu-miR-24-2-5p, mmu-miR-24-3p, mmu-miR-26a-1-3p, mmu-miR-26a-5p, mmu-miR-27a-3p, mmu-miR-27a-5p, mmu-miR-28a-3p, mmu-miR-28a-5p,
mmu-miR-290-3p, mmu-miR-290-5p, mmu-miR-291a-3p, mmu-miR-291a-5p, mmu-miR-291b-3p, mmu-miR-291b-5p, mmu-miR-292-3p, mmu-miR-292-5p, mmu-miR-293-3p, mmu-miR-293-5p, mmu-miR-294-3p, mmu-miR-294-5p, mmu-miR-295-3p, mmu-miR-295-5p, mmu-miR-29a-3p, mmu-miR-29a-5p, mmu-miR-29b-1-5p, mmu-miR-29b-3p, mmu-miR-300-3p, mmu-miR-300-5p, mmu-miR-302a-3p, mmu-miR-302a-5p, mmu-miR-302b-3p, mmu-miR-302b-5p, mmu-miR-302c-3p,
mmu-miR-302c-5p, mmu-miR-302d-3p, mmu-miR-302d-5p, mmu-miR-3057-3p, mmu-miR-3057-5p, mmu-miR-3058-3p, mmu-miR-3058-5p, mmu-miR-3059-3p, mmu-miR-3059-5p, mmu-miR-3069-3p, mmu-miR-3069-5p, mmu-miR-3074-1-3p, mmu-miR-3074-5p, mmu-miR-3084-3p, mmu-miR-3084-5p, mmu-miR-3085-3p, mmu-miR-3085-5p, mmu-miR-3089-3p, mmu-miR-3089-5p, mmu-miR-3090-3p, mmu-miR-3090-5p, mmu-miR-3094-3p, mmu-miR-3094-5p, mmu-miR-3097-3p, mmu-miR-3097-5p,
mmu-miR-3098-3p, mmu-miR-3098-5p, mmu-miR-3100-3p, mmu-miR-3100-5p, mmu-miR-3103-3p, mmu-miR-3103-5p, mmu-miR-3107-3p, mmu-miR-3107-5p, mmu-miR-3108-3p, mmu-miR-3108-5p, mmu-miR-3109-3p, mmu-miR-3109-5p, mmu-miR-3113-3p, mmu-miR-3113-5p, mmu-miR-320-3p, mmu-miR-320-5p, mmu-miR-326-3p, mmu-miR-326-5p, mmu-miR-335-3p, mmu-miR-335-5p, mmu-miR-340-3p, mmu-miR-340-5p, mmu-miR-341-3p, mmu-miR-341-5p, mmu-miR-342-3p,
mmu-miR-342-5p, mmu-miR-3471, mmu-miR-361-3p, mmu-miR-361-5p, mmu-miR-367-3p, mmu-miR-367-5p, mmu-miR-374c-3p, mmu-miR-374c-5p, mmu-miR-375-3p, mmu-miR-375-5p, mmu-miR-376a-3p, mmu-miR-376a-5p, mmu-miR-376b-3p, mmu-miR-376b-5p, mmu-miR-376c-3p, mmu-miR-376c-5p, mmu-miR-383-3p, mmu-miR-383-5p, mmu-miR-431-3p, mmu-miR-431-5p, mmu-miR-433-3p, mmu-miR-433-5p, mmu-miR-434-3p, mmu-miR-434-5p, mmu-miR-452-3p,
mmu-miR-452-5p, mmu-miR-465b-3p, mmu-miR-465b-5p, mmu-miR-465c-3p, mmu-miR-465c-5p, mmu-miR-466b-3p, mmu-miR-466b-5p, mmu-miR-466c-3p, mmu-miR-466c-5p, mmu-miR-466e-3p, mmu-miR-466e-5p, mmu-miR-466f-3p, mmu-miR-466f-5p, mmu-miR-466i-3p, mmu-miR-466i-5p, mmu-miR-466m-3p, mmu-miR-466m-5p, mmu-miR-466o-3p, mmu-miR-467a-3p, mmu-miR-467a-5p, mmu-miR-467b-3p, mmu-miR-467b-5p, mmu-miR-467c-3p, mmu-miR-467c-5p, mmu-miR-467e-3p,
mmu-miR-467e-5p, mmu-miR-470-3p, mmu-miR-470-5p, mmu-miR-500-3p, mmu-miR-500-5p, mmu-miR-501-3p, mmu-miR-501-5p, mmu-miR-5097, mmu-miR-5107-3p, mmu-miR-5107-5p, mmu-miR-5134-3p, mmu-miR-5134-5p, mmu-miR-547-3p, mmu-miR-547-5p, mmu-miR-551b-3p, mmu-miR-551b-5p, mmu-miR-5617-3p, mmu-miR-5617-5p, mmu-miR-5625-3p, mmu-miR-5625-5p, mmu-miR-5627-3p, mmu-miR-5627-5p, mmu-miR-574-3p, mmu-miR-574-5p, mmu-miR-592-3p,
mmu-miR-592-5p, mmu-miR-615-3p, mmu-miR-615-5p, mmu-miR-6416-3p, mmu-miR-6416-5p, mmu-miR-6537-3p, mmu-miR-6537-5p, mmu-miR-654-3p, mmu-miR-654-5p, mmu-miR-6540-3p, mmu-miR-6540-5p, mmu-miR-667-3p, mmu-miR-667-5p, mmu-miR-669a-3-3p, mmu-miR-669a-3p, mmu-miR-669a-5p, mmu-miR-669b-3p, mmu-miR-669b-5p, mmu-miR-669d-3p, mmu-miR-669d-5p, mmu-miR-669e-3p, mmu-miR-669e-5p, mmu-miR-669f-3p, mmu-miR-669f-5p, mmu-miR-669k-3p,
mmu-miR-669k-5p, mmu-miR-669l-3p, mmu-miR-669l-5p, mmu-miR-672-3p, mmu-miR-672-5p, mmu-miR-676-3p, mmu-miR-676-5p, mmu-miR-683, mmu-miR-684, mmu-miR-692, mmu-miR-744-3p, mmu-miR-744-5p, mmu-miR-760-3p, mmu-miR-760-5p, mmu-miR-7a-1-3p, mmu-miR-7a-5p, mmu-miR-871-3p, mmu-miR-871-5p, mmu-miR-9-3p, mmu-miR-9-5p, mmu-miR-96-3p, mmu-miR-96-5p, Mok, Mppe1, Mpst,
Mpv17l2, Mreg, Mrgbp, Mroh1, Mrpl36, Mrpl4, Mrpl41, Mrpl47, Mrpl51, Mrps15, Mrps16, Mrps21, Msi2, Msra, Msrb1, Msrb2, Mta1, Mta2, Mta3, Mtf2, Mtfp1, Mtg1, Mtmr12, Mtres1, Mtrf1l,
Mtx2, Mul1, Mutyh, Mybl1, Mybl2, Mybpc2, Mycn, Myh9, Myl6, Myrf, Myrip, N4bp1, Naa40, Naa50, Nabp1, Nanog, Nap1l4, Narf, Natd1, Nav1, Nbl1, Nbr1, Ncbp2as2, Nckap5l, Ncoa3,
Ndrg3, Ndrg4, Ndst2, Ndufa11, Ndufa12, Ndufa6, Ndufb4, Ndufb5, Ndufc2, Ndufs8, Ndufv2, Neat1, Nectin1, Nectin3, Nek3, Net1, Neurod1, Nfatc3, Nfe2l1, Nfic, Nfkbid, Nfx1, Nfyb, Nfyc, Ngf,
Nherf4, Nhsl3, Niban2, Niban3, Nipa1, Nipsnap1, Nipsnap2, Nkain1, Nkg7, Nlrc3, Nlrp12, Nmnat3, Notch4, Notum, Nphp4, Nphs1os, Nptx2, Nr0b1, Nr0b2, Nr1d1, Nr1d2, Nr1h3, Nr1h4, Nr1i2, Nr1i3,
Nr2c2ap, Nr2e1, Nr2e3, Nr2f6, Nr4a1, Nr4a2, Nr5a1, Nr5a2, Nrbf2, Nrip1, Nrn1, Nrsn2, Nrtn, Nrxn2, Ntmt1, Ntn1, Ntng2, Nubp2, Nudt4, Nupr1, Nxnl2, Nxph3, Nynrin, Oaf, Oas1g,
Oat, Oaz1, Oaz1-ps, Odad3, Ogt, Olfm1, Olig3, Omp, Opn1sw, Or10ad1, Or10ad1c, Or10s1, Or6d12, Or7c74, Or8g55, Or9r3, ORF61, Osbpl2, Ovca2, Oxr1, P2rx1, P2rx4, Pacsin2, Paics, Pak4,
Pald1, Parp6, Pbrm1, Pbxip1, Pcdhb3, Pck2, Pcolce, Pcsk4, Pcsk6, Pcx, Pcyt1b, Pdcd10, Pde11a, Pde4a, Pde8a, Pdlim4, Pdpn, Pdxp, Pepd, Pex2, Pex39, Pgam1, Pgam2, Pgap2, Pgap4,
Pgap6, Pglyrp1, Phactr3, Phf10, Phf5a, Phtf2, Phyh, Pierce1, Pigx, Pigz, Pik3ap1, Pik3cd, Pim1, Pipox, Pitpnm1, Pkmyt1, Pkp3, Pla2g10os, Platr14, Platr22, Platr9, Plau, Plcd3, Pld4, Plekha1,
Plekhd1os, Plekhg1, Plet1, Plk3, Plvap, Pm20d1, Pmepa1, Pmf1, Pml, Pnkp, Pnma8b, Pola2, Polg, Polr1f, Polr1g, Polr2a, Polr2b, Polr2c, Polr2g, Polr2h, Polr3d, Pop5, Potefam3a, Pou2af3, Pou5f1,
Ppard, Pparg, Ppif, Ppm1d, Ppm1m, Ppp1cc, Ppp1r10, Ppp1r14b, Ppp1r16b, Ppp1r1b, Ppp1r26, Ppp1r3g, Ppp1r9b, Ppp2ca, Ppp2r2d, Ppp2r5d, Ppp5c, Ppp6r3, Pptc7, Pramel6, Prdm11, Prdm14, Prelid3b, Prex1, Prkaa2,
Prkaca, Prkar2a, Prmt1, Prmt2ip, Prmt3, Prmt6, Prop1, Prr15l, Prrt3, Prss48, Prx, Psmb6, Psmc3ip, Psmd13, Psmd3, Psmg4, Psrc1, Ptcd2, Ptcra, Pth1r, Ptpn7, Ptprcap, Ptprk, Pura, Pwwp2b,
Rab11fip4os2, Rab21, Rab24, Rab3il1, Rab4a, Rab7, Rabac1, Rabepk, Rac2, Rad21, Ralgapb, Ralgds, Rap1gap2, Rapgefl1, Rara, Rarg, Rasgrp2, Rasl10a, Rassf1, Rassf5, Raver2, Rbbp4, Rbbp5, Rbfox1, Rbm15b,
Rbm17, Rbm38, Rbm47, Rbms1, Rbpj, Rbpms2, Rcn1, Rcor2, Rdh13, Rdm1, Rec114, Reep3, Relb, Ret, Rfc1, Rhno1, Ric8a, Ric8b, Rida, Rif1, Rmnd1, Rnaseh2a, Rnaseh2b, Rnf125, Rnf13,
Rnf130, Rnf181, Rnf182, Rnf2, Rnf227, Rnf4, Rnf44, Rnf7, Rorc, Rpain, Rpap1, Rpl23a, Rpl3l, Rplp1, Rpp25, Rps10, Rps15a, Rps19, Rps28, Rps4l, Rps8, Rreb1, Rrn3, Rsph3b, Rtl6,
Rtn4rl1, Rusc2, Rxra, Rxrb, Ryr1, S100a1, S100pbp, S1pr2, Sac3d1, Safb, Sall1, Sall4, Samd1, Samm50, Sars2, Sart3, Sbno2, Scarb1, Scarna17, Scarna2, Scn5a, Sco2, Sdc3, Sdha, Sdhaf1,
Sdhaf4, Sdhb, Sdhc, Sec11a, Sec24c, Sema4b, Sema4d, Senp3, Sephs2, Septin1, Septin12, Serhl, Serpine1, Setd1a, Setd2, Setmar, Sgca, Sgk1, Sgk3, Sh2b1, Sh2b2, Sh2b3, Sh2d5, Sh3bp1, Sh3gl1,
Shcbp1l, Shd, Shisal2a, Siae, Sirpa, Sirt5, Sit1, Skap1, Slamf8, Slc12a7, Slc15a1, Slc16a10, Slc16a3, Slc20a1, Slc20a2, Slc22a7, Slc23a1, Slc25a10, Slc25a12, Slc25a3, Slc25a36, Slc25a39, Slc25a41, Slc25a5, Slc28a1,
Slc31a2, Slc35g2, Slc39a7, Slc4a1, Slc4a3, Slc61a1, Slc66a3, Slc6a11, Slc6a6, Slc6a7, Slc6a8, Slc75a1, Smarca4, Smarca5, Smarcc1, Smarcd1, Smbd1, Smco2, Smg1, Smim22, Smim24, Smim8, Smtnl1, Smyd2, Smyd4,
Snap23, Snap29, Snap47, Snhg17, Snhg3, Snhg5, Snora5c, Snora81, Snord2, Snord35b, Snord38a, Snord42a, Snord42b, Snord4a, Snord55, Snord58b, Snrnp70, Snx13, Snx16, Snx18, Snx32, Snx4, Socs7, Sod1, Spa17,
Spata1, Spc24, Spc25, Speg, Spint1, Spint4, Spmip11, Spmip6, Spp1, Spred2, Spry2, Sptbn2, Srbd1, Srcin1, Srebf2, Srek1ip1, Sri, Srpra, Srsf3, Srsf4, Ss18l2, Ssc4d, Sstr3, Ssx2ip, St6galnac1,
St6galnac2, Stag3, Stard5, Stat2, Stat5a, Stk11ip, Stra8, Strn4, Sult4a1, Sun3, Susd3, Susd6, Sycp1, Sycp3, Syncrip, Syngr4, Synj2, Sys1, Syt1, Syt17, Taar2, Tacc2, Taf10, Taf4, Taf6,
Taf9, Tal2, Tamm41, Tango2, Taok1, Tap1, Tardbp, Tatdn2, Tbc1d13, Tbc1d14, Tbc1d15, Tbc1d24, Tbc1d32, Tbkbp1, Tbp, Tbx2, Tbx3, Tbxa2r, Tcf15, Tcn2, Tcp11, Tdh, Tdp2, Tdrd9, Tead3,
Tead4, Tedc2, Tefm, Terc, Terf1, Tex38, Tex50, Tfcp2, Tfcp2l1, Tfr2, Tha1, Thbd, Thbs3, Them4, Themis3, Thra, Thrap3, Thrb, Tiam1, Ticam1, Timeless, Timm8b, Timp3, Tjap1, Tjp3,
Tlcd5, Tle5, Tlnrd1, Tlr3, Tm6sf1, Tm7sf3, Tmco4, Tmed9, Tmem106b, Tmem116, Tmem154, Tmem161b, Tmem177, Tmem181a, Tmem201, Tmem210, Tmem218, Tmem231, Tmem250, Tmem253, Tmem37, Tmem39a, Tmem40, Tmem44, Tmem74b,
Tmem79, Tmie, Tnfrsf1a, Tnfrsf8, Tnni1, Tnni3, Tnnt1, Tnpo2, Tnrc6b, Tomm40, Tomm5, Tpm3, Tpmt, Tprn, Tra2b, Trap1, Trap1a, Trf, Trh, Trim25, Trim27, Trim62, Trim67, Triml2, Trp53bp2,
Trp53cor1, Trpc3, Trpm7, Trrap, Tsc2, Tsc22d4, Ttc1, Ttll6, Tubb3, Twnk, Txlng, Txndc12, Ubc, Ube2b, Ube2i, Ube2k, Ube2m, Ube2q1, Ubiad1, Ubox5, Ubp1, Ubxn11, Ubxn2a, Uck2, Unc5a,
Unc5b, Upk3b, Uqcrc1, Uqcrc2, Uqcrq, Urb2, Urgcp, Ush1g, Usp19, Usp33, Usp35, Usp38, Utp11, Vamp2, Vcf1, Vdac1, Vdac2, Vdr, Vegfa, Vipas39, Vma12, Vpreb1b, Vps13d, Wasf2, Washc4,
Wdfy3, Wdr5, Wdr72, Wdr86, Wipi2, Wiz, Wnt10a, Wnt7b, Wtap, Xylt1, Xylt2, Yeats4, Ythdf1, Ywhaq, Zbtb1, Zbtb17, Zbtb25, Zbtb40, Zbtb43, Zbtb8a, Zbtb9, Zcchc10, Zcchc14, Zdhhc23, Zfp13,
Zfp30, Zfp385a, Zfp42, Zfp428, Zfp459, Zfp462, Zfp526, Zfp598, Zfp600, Zfp605, Zfp629, Zfp639, Zfp65, Zfp661, Zfp777, Zfp787, Zfp808, Zfp93, Zfp931, Zfp933, Zfp944, Zfp957, Zfp97, Zglp1, Zmat5,
Znrf1, Zpld2, Zw10, Zyg11a
